cell component morphology variant
Caenorhabditis elegans, WormBase phenotype annotations

Any variation in the form or composition of the basic structural and functional components of cells compared to control. Includes the nucleus, endoplasmic reticulum, Golgi apparatus, mitochondria, endosomes, lysosomes, and peroxisomes as well as other vesicles and organelles.

Identifier: WBPhenotype:0002089
Parent terms: is a cell morphology variant
Child terms with annotated genes: cilia morphology variant (49); nuclear appearance variant (530); peroxisome morphology variant (2); germ cell cytoplasmic morphology variant (327); neurite morphology variant (262); cell membrane morphology variant (113); mitochondria morphology variant (254); struts variant (12); annulae morphology variant (33); extracellular matrix variant (14); vesicle organization variant (378); endoplasmic reticulum morphology variant (15); lysosome-related organelle morphology variant (301); golgi apparatus morphology variant (7); lysosome morphology variant (21); cell organization biogenesis variant (1044)
Further genes annotated only to more specific terms: 2145

Genes whose perturbation gives this phenotype (2):
- cup-5 (Polycystin cation channel PKD1/PKD2 domain-containing protein): (allele) WBPaper00005190
- misc-1 (Mitochondrial 2-oxoglutarate/malate carrier protein): (RNAi) WBPaper00038273
